Infantile hypertrophic cardiomyopathy due to MRPL44 deficiency ORPHA:352563
Homo sapiens, Enrichr library Orphanet Augmented 2021

Set type: genes associated with a disease
Resource: http://www.orphadata.org/

Genes (101):
- CDC26 (cell division cycle 26)
- MAIP1 (matrix AAA peptidase interacting protein 1)
- TFB2M (transcription factor B2, mitochondrial)
- MRPL58 (mitochondrial ribosomal protein L58)
- ZCCHC10 (zinc finger CCHC-type containing 10)
- NDUFAF1 (NADH:ubiquinone oxidoreductase complex assembly factor 1)
- NDUFAB1 (NADH:ubiquinone oxidoreductase subunit AB1)
- TMEM186 (transmembrane protein 186)
- UQCRFS1 (ubiquinol-cytochrome c reductase, Rieske iron-sulfur polypeptide 1)
- TRMT10C (tRNA methyltransferase 10C, mitochondrial RNase P subunit)
- CDC123 (cell division cycle 123)
- LYSET (lysosomal enzyme trafficking factor)
- MRPL47 (mitochondrial ribosomal protein L47)
- TXNDC12 (thioredoxin domain containing 12)
- TMEM60 (transmembrane protein 60)
- DRG1 (developmentally regulated GTP binding protein 1)
- MRPL36 (mitochondrial ribosomal protein L36)
- TMEM70 (transmembrane protein 70)
- RNF113A (ring finger protein 113A)
- UQCC4 (ubiquinol-cytochrome c reductase complex assembly factor 4)
- MAD2L1BP (MAD2L1 binding protein)
- TIMM10 (translocase of inner mitochondrial membrane 10)
- CHCHD1 (coiled-coil-helix-coiled-coil-helix domain containing 1)
- NDUFA12 (NADH:ubiquinone oxidoreductase subunit A12)
- COPS3 (COP9 signalosome subunit 3)
- EIF4E2 (eukaryotic translation initiation factor 4E family member 2)
- POLR1H (RNA polymerase I subunit H)
- PSMA1 (proteasome 20S subunit alpha 1)
- MRPS7 (mitochondrial ribosomal protein S7)
- GRPEL1 (GrpE like 1, mitochondrial)
- BNIP1 (BCL2 interacting protein 1)
- RPF1 (ribosome production factor 1 homolog)
- TMEM126A (transmembrane protein 126A)
- MAGOH (mago homolog, exon junction complex subunit)
- SNRPB2 (small nuclear ribonucleoprotein polypeptide B2)
- FASTKD5 (FASTK mitochondrial RNA regulator 5)
- RPP25L (ribonuclease P/MRP subunit p25 like)
- KARS1 (lysyl-tRNA synthetase 1)
- PSMB1 (proteasome 20S subunit beta 1)
- TIMM17A (translocase of inner mitochondrial membrane 17A)
- NIP7 (nucleolar pre-rRNA processing protein NIP7)
- CHCHD4 (coiled-coil-helix-coiled-coil-helix domain containing 4)
- C1D (C1D nuclear receptor corepressor)
- C18ORF21
- CLP1 (cleavage factor polyribonucleotide kinase subunit 1)
- SDHB (succinate dehydrogenase complex iron sulfur subunit B)
- NOP16 (NOP16 nucleolar protein)
- LSM1 (LSM1 homolog, mRNA degradation associated)
- ALKBH1 (alkB homolog 1, histone H2A dioxygenase)
- MRPL44 (mitochondrial ribosomal protein L44)
- PSMA4 (proteasome 20S subunit alpha 4)
- NDUFB6 (NADH:ubiquinone oxidoreductase subunit B6)
- PARL (presenilin associated rhomboid like)
- C8orf76 (chromosome 8 open reading frame 76)
- ABT1 (activator of basal transcription 1)
- SS18L2 (SS18 like 2)
- C11orf98 (chromosome 11 open reading frame 98)
- MRPL11 (mitochondrial ribosomal protein L11)
- SMIM26 (small integral membrane protein 26)
- ZC3HC1 (zinc finger C3HC-type containing 1)
- CIAPIN1 (cytokine induced apoptosis inhibitor 1)
- GPN1 (GPN-loop GTPase 1)
- MRPL21 (mitochondrial ribosomal protein L21)
- TIMM9 (translocase of inner mitochondrial membrane 9)
- LRR1 (leucine rich repeat protein 1)
- NOP10 (NOP10 ribonucleoprotein)
- COA6 (cytochrome c oxidase assembly factor 6)
- KTI12 (KTI12 chromatin associated homolog)
- SF3B6 (splicing factor 3b subunit 6)
- PDCL3 (phosducin like 3)
- MMADHC (metabolism of cobalamin associated D)
- NUBP1 (NUBP iron-sulfur cluster assembly factor 1, cytosolic)
- C1orf50 (chromosome 1 open reading frame 50)
- CIAO2A (cytosolic iron-sulfur assembly component 2A)
- GPN3 (GPN-loop GTPase 3)
- HCCS (holocytochrome c synthase)
- NHEJ1 (non-homologous end joining factor 1)
- TSFM (Ts translation elongation factor, mitochondrial)
- JAGN1 (jagunal vesicle mediated transporter 1)
- SNRPC (small nuclear ribonucleoprotein polypeptide C)
- THAP1 (THAP domain containing 1)
- PSMB6 (proteasome 20S subunit beta 6)
- TRIAP1 (TP53 regulated inhibitor of apoptosis 1)
- KGD4 (alpha-ketoglutarate dehydrogenase subunit 4)
- NDUFB3 (NADH:ubiquinone oxidoreductase subunit B3)
- LSM6 (LSM6 homolog, U6 small nuclear RNA and mRNA degradation associated)
- TAF9 (TATA-box binding protein associated factor 9)
- PSMA2 (proteasome 20S subunit alpha 2)
- MRM3 (mitochondrial rRNA methyltransferase 3)
- PSMB3 (proteasome 20S subunit beta 3)
- RAMAC (RNA guanine-7 methyltransferase activating subunit)
- PSMA5 (proteasome 20S subunit alpha 5)
- GEMIN7 (gem nuclear organelle associated protein 7)
- PUS3 (pseudouridine synthase 3)
- TXNDC9 (thioredoxin domain containing 9)
- TOMM22 (translocase of outer mitochondrial membrane 22)
- PHF5A (PHD finger protein 5A)
- DDX28 (DEAD-box helicase 28)
- MRPL16 (mitochondrial ribosomal protein L16)
- MRPL32 (mitochondrial ribosomal protein L32)
- YARS2 (tyrosyl-tRNA synthetase 2)
